Organism: Homo sapiens
Source: miEAA, Published cell specific mature

microRNAs (6):
hsa-miR-204-5p hsa-miR-4654 hsa-miR-1343-3p hsa-miR-636 hsa-miR-7158-3p hsa-miR-6747-3p

microRNA set: Retinal pigment epithelial cell
